# clozapine BOSS

Organism: Homo sapiens
Source: Enrichr library DSigDB
Set type: genes related to a drug: targets, kinase assay hits, perturbation signatures and literature links
Resource: http://tanlab.ucdenver.edu/DSigDB/DSigDBv1.0/

Genes (71):
AATF, ACHE, ACP2, AR, ATP8A2, BDNF-AS, BORA, CBX1, CD52, CDT1, CHRM1, CHRM4, CHRM5, CNR1, CSF2, CSF3, CYGB, CYP1A2, CYP2B6, CYP2C19, CYP2C8, CYP2C9, CYP3A4, CYREN, DDR2,
DRD1, DRD2, DRD3, FGA, GCG, GRIN2B, GRM2, HTR1A, HTR1B, HTR1D, HTR1E, HTR1F, HTR2A, HTR2B, HTR2C, HTR4, HTR5A, HTR6, HTR7, IL6, INS, LEP, MAPK3, MAPT, NNT,
NR3C1, NRG1, NRXN1, OPTN, P2RY2, PNPLA3, POLI, PPARG, PPIG, PRCP, PRL, PTK2B, REG3A, RGS4, RPS19, SLC1A1, SLC6A3, TACR2, TDP1, TNF, TNFRSF13C
